# stiff-person syndrome

Organism: Homo sapiens
Source: Harmonizome dataset DISEASES Text-mining Gene-Disease Association Evidence Scores
Set type: disease
Association: gene-disease associations from automated text-mining of biomedical literature
Measurement: association by text-mining

A movement disease that is of unknown etiology characterized by progressive rigidity. (Human Disease Ontology, DOID_13366)

Genes (46):
GAD2, AMPH, GAD1, GPHN, GABARAP, NDUFB11, HOMER3, MICA, TRAK1, DPYSL5, CSAD, MAG, KCNA6, SNAP91, ALDH5A1, GLRA1, BIN1, AK5, DPP6, PPT2, LAD1, CAMP, ANK3, PNMA2, KCNA2,
NUDT10, AKR7A2, DDC, TPO, TTN, WDR11, GABBR1, HLA-DRB1, CDR2, ELAVL3, INS, CDR1, RCVRN, LGI1, CNTN2, TH, OPA1, GRM1, CLN3, HSPD1, GCH1
